microRNA set: neurotransmitter uptake (GO:0001504)
Species: Mus musculus
Database: miEAA, GO Annotations indirect mature

microRNAs (27):
mmu-miR-466a-3p, mmu-miR-876-3p, mmu-miR-350-3p, mmu-miR-712-5p, mmu-miR-7b-5p, mmu-miR-297b-3p, mmu-miR-140-5p, mmu-miR-713, mmu-miR-466e-3p, mmu-miR-136-5p, mmu-miR-15a-5p, mmu-miR-467b-5p, mmu-miR-466d-3p, mmu-miR-466l-3p, mmu-miR-324-3p, mmu-miR-1264-3p, mmu-miR-301b-3p, mmu-miR-26a-5p, mmu-miR-466m-3p, mmu-miR-466o-3p, mmu-miR-9-5p, mmu-miR-467g, mmu-miR-139-5p, mmu-miR-541-5p, mmu-miR-1188-5p,
mmu-miR-425-5p, mmu-miR-24-3p
